# NCO2

Organism: Homo sapiens
Source: Harmonizome dataset DepMap CRISPR Gene Dependency
Set type: cell line
Association: gene-cell line associations by sensitivity of cell line to gene knockdown
Measurement: relative cell proliferation

cell line derived from haematopoietic_and_lymphoid_tissue (Cancer Cell Line Encyclopedia)

Genes (865):
LDB2, ZBTB16, MYMK, QRFP, SOX12, BRCC3, HECW2, ABRAXAS2, DEK, SOD3, ZNF444, HIF1A, ZBTB14, CEL, BCR, DHX34, USP48, NOL4L, SMIM11, FAM78A, SYTL3, CLDN23, ABL1, EME1, PEX7,
FLRT2, USP3, ZNF451, SARDH, RNF157, RIPK1, ETV5, LYL1, GATA1, AGFG1, WDFY2, ODAD3, ARID4A, TKTL2, MSANTD1, GATA2, PLD1, PAPSS2, PTPN5, SLC2A6, NFATC3, PHEX, NOL4, OR10Q1, AIF1L,
OR5H6, DCAF12L2, NOSTRIN, MBD4, CYP26A1, PRKAG3, RAVER1, ZFP91, CREBL2, SNX10, KMT5C, CNTF, KCNAB1, LZTS2, LMO2, STAT5B, UPB1, PODNL1, FAM209B, PEX14, TLNRD1, PHKA1, NAA60, MEFV, DSC1,
IRF2BP1, SLC15A2, ELF4, ODAM, PRKCB, ASB17, ZFPM1, DPY19L3, ZNF621, LMF1, SURF2, FLACC1, SPACA1, VIPR2, HDAC7, RFPL1, NACC1, HS3ST4, PEDS1, DDX53, SLC29A4, MCRIP2, HCRT, RREB1, CDYL,
TACC2, RFX1, OR8G5, WDR62, MAP4, AIG1, FLVCR1, UBE2G1, UBE2E2, IQSEC3, SURF1, IKZF1, PHF6, ERN2, HRCT1, VCF1, PHIP, HIVEP1, GABRB1, SERPINB2, ZNF592, ADCY4, NRSN2, AMBP, CSRNP1,
KCNT2, SLC44A2, MAGEB4, ZNF527, RSPH14, PEX19, AGPS, SYNE4, GSC2, ZSWIM6, MX1, GAB2, BLMH, GBP1, PLAG1, INSM1, H3C3, CHRAC1, DTWD2, GPR183, SH3TC1, CDHR4, CCN3, DIAPH1, STAC,
ANKFY1, CNTLN, ZNF184, PRSS8, APOA5, SMARCD2, GPD2, AP2B1, SRPK2, H3C10, RXRB, HNRNPLL, PEX13, RAD54L2, A2ML1, SRGAP1, RILPL1, AMIGO3, SLC43A3, PNMT, RGS10, BABAM2, HBQ1, AHSG, RAPGEF3,
RCBTB1, TMEM218, OR10H1, REST, APLP1, MED13L, SLC9A7, CD6, TAB1, OR2B6, DTD1, SMIM9, SLC30A1, HIF1AN, GLS2, CCBE1, MAPK1IP1L, BHLHE40, LRRC43, H1-4, BRSK2, MANSC1, DGKD, WFDC2, LIX1,
SHC4, PDE3A, SHCBP1L, NMRK2, GPR173, CNTN4, ELK4, KRTAP19-1, GRIA4, ZFP90, MYO16, TOX, TMEM121, TNFRSF10A, ZNF317, FBXO28, LRRC57, FGD4, HMG20B, LGALS14, NWD1, TMIGD1, ZDHHC23, TGIF2, NDUFS4,
GLUD1, FOXP3, RASSF1, GBGT1, CLCN6, ING2, B3GALT4, PLEKHG7, ST7, PODXL2, CELF2, HPS6, CCAR2, CYSTM1, CSNK2A2, RIPPLY3, TMEM253, ATP8A1, AKAP4, TCEAL4, XCL2, UQCC5, C6orf62, EIF4EBP1, ATP1B4,
SLC24A3, YTHDF1, ZBTB44, EHBP1L1, ALAD, TP53INP1, IDUA, IL17REL, ROPN1B, FBXO6, JMJD1C, GRB10, H1-5, SMARCC1, CCL11, ING1, CNGB1, FBXL16, LRRC70, CPT1C, ZFP36, MST1R, HCST, MIEF2, GMIP,
GRK3, PCYT2, DPP10, ALDH4A1, TKFC, VAV1, HM13, CA14, CDC42EP4, HIBADH, CCN4, PPP2R5A, COL2A1, PUM1, INSYN1, CYP7B1, CCHCR1, POTEE, LTBP1, PEX26, ZNF660, MAP7D2, STXBP5L, PHF23, C19orf44,
LIMK1, HOXA11, RIN3, ADRA1A, RASGRF1, DNPH1, LAMC3, PYROXD2, HFM1, CARNS1, SAP30L, FASTKD1, CLDN5, MUS81, IRF2BP2, ACP6, OR2K2, ATOSB, MAP1S, ZNF639, ELL2, KLHL2, GALT, KIDINS220, MMACHC,
SPATA45, OPRD1, PDHA1, SHISAL2A, RNF149, MYEOV, NAT14, KHSRP, ZC3H4, SOBP, ZNF148, DAPK2, SLC18A2, BAZ1A, ZNF638, MCIDAS, SESN1, SLC4A11, CCL14, FCGR2B, NCOR1, MTURN, TBC1D4, MAIP1, PRODH2,
OPN4, CLUH, TXN2, RELT, FFAR4, FPR2, QRICH1, LMCD1, GSTT2B, PEX6, TMEM184B, STPG4, KCNB2, IFI27L1, ZNF570, EGFL7, SLC13A5, RNF31, HACL1, ADAMTS9, OR4P4, SPIRE2, OR14A16, FBXO27, ZNF334,
ARHGAP27, OR5H2, PGK2, GATD3, CCDC126, GABARAPL2, ATP5IF1, CRYZL1, STAR, WNT4, NCCRP1, CLEC4G, BRPF3, YPEL4, ASXL3, OR2T12, AMH, C1orf53, GLS, SIRT3, PPP1R26, HOXD13, KRTAP8-1, OPN3, RPS6KA4,
PEX1, TAGAP, CTF1, BEND2, CD84, SCGN, PADI1, SDF2L1, GARNL3, H2BC17, SP1, UQCC1, MCF2L, H4C7, PTGER3, FIBCD1, SLC38A7, CYP2A7, TECR, NEK3, STAP2, TBC1D12, PDZRN4, ZNF200, CCL7,
AOC2, FOXN3, ZNF793, PEX12, AP4B1, COMMD6, PDE7B, ZNF446, CTSC, FAM111B, SLC38A9, C6orf141, P4HTM, TPM4, IL22, C3orf22, SULT1A1, HLA-DOA, GLIPR2, KLHL25, KATNIP, TOP2B, EZH1, OR7C1, GAPVD1,
MYB, SLC27A2, CFAP47, SCO1, FAM162A, GUCD1, SORT1, DMC1, SOS1, PPP1R18, SPRYD7, NANOS1, CHRNB1, GSDMC, TOGARAM1, SLC25A1, HTR4, PPP1R3B, WDR5B, LOXHD1, NXPH3, BHLHE23, PPL, CDK19, SEC11C,
SP4, CTBS, METTL4, RERGL, DCP2, PLPPR3, PREPL, KRTAP20-1, SLC17A3, MBNL1, HSD17B2, GNAT3, ROS1, RABL6, EML6, MIMS2, TSC22D1, EMC6, PFN4, FUT6, AIFM2, CYGB, MUC21, RIMS1, FBXL15,
CACNA1B, CEP19, RHBDL1, CNGA1, ZC3H12B, PRR32, SLF2, ZNF821, KRIT1, OR5I1, SYT1, ACSL6, STKLD1, PCDHA13, BPIFB1, TRIM3, ZZZ3, ANKHD1, ITGA1, CLN6, SRRD, DNAAF6, REEP5, PAQR9, CMSS1,
RHOF, SERPINA4, CCL28, HNRNPUL1, MLH3, COX7A1, IL22RA1, SP3, TNRC6C, MED16, MED15, EFCAB9, ARL13A, TBKBP1, MTR, C8orf82, SLC25A47, ZNF22, ZFP36L2, CHP2, IL17C, MXI1, RCOR1, XPR1, SPOCK2,
MICOS13, LDLR, LRRC73, GLUD2, TBCK, RHD, PHYH, KLK4, DYRK3, GPR180, FBLN7, FOXG1, TMBIM4, CRYL1, ZNF80, ACBD4, GKN1, TIMM17B, MOSPD3, EGR4, IFT46, TMEM98, AKAP8L, PEX11G, CEP43,
OR2AT4, SETD7, LXN, PAXIP1, CCNE1, TPO, SPTA1, EIF4E3, APOC1, KCTD2, DNASE1L1, GPR84, USP54, C11orf24, LTB4R, NCKIPSD, PRDM2, TCF3, TEX13B, PPDPFL, SPATA19, NOX5, ZNF215, AGPAT5, TRIM28,
PAGR1, C10orf88, KIFBP, FAM43B, CNNM1, RUSC1, NPB, RADX, CMC1, TMEM225, HECTD2, PRSS37, FABP4, TCEA1, PET117, SLX4, BCKDHA, MLX, CBLL1, GPR151, TGM4, APOBEC4, TGFBRAP1, WIPI2, OGFOD2,
SLC12A5, FAM163B, ADGRA3, MMP11, ZNF853, ENTPD4, SIGLEC11, ZC3H6, CHST8, PHACTR3, TBC1D32, P2RX2, STARD4, IRF7, FADD, CNN1, SEPHS1, NGRN, UBAP2L, LRRFIP2, PITPNA, OR6K3, SRPK1, ATP1B3, VMA21,
TEK, FEV, SNCB, FAM168A, C1orf56, OR2V1, MRAS, HSPB9, CPOX, OPN5, DHRS12, OR8B2, CHSY3, MMGT1, ADSS1, TEC, GGN, STK11, HMGCL, ADAM9, LRP8, TOR1A, MAP10, SREBF2, ALKBH7,
NFATC2IP, AQP8, APOBEC3A, PACSIN2, E2F3, QPCT, CITED2, PLPP7, FDFT1, CCNJ, NEK7, DHX30, CTSV, IP6K2, NDUFV2, ZNF366, KRTAP20-3, ZAR1L, HMOX2, KLHL38, CMIP, HEATR9, OR52W1, USP6NL, NEBL,
MYOT, MIPEP, TAL1, H3C11, CBX4, SCN4A, TSLIG3B, VSTM2B, FIGLA, GIMAP4, SREBF1, NMNAT1, GSTA5, VPS13C, NDUFB2, OPRM1, JRKL, ADGRL3, SH3GLB1, CLCNKA, KCTD16, SLC17A4, ANP32E, MARCHF4, PSME3IP1,
BCOR, FNDC7, ARX, HMOX1, PDS5A, ATL3, GSTM5, LCMT2, TGM1, KLHL28, DNAJC10, FOXL1, SCAF1, HPS4, RC3H1, NET1, OR52N5, GSS, GUCA2B, PCGF6, CYP4F3, FCHSD1, GJB7, DHRS13, SERPINA6,
IMPA2, SOX4, GFM2, RNF180, UQCC3, LRRD1, RNF24, DCAF8, POLK, PPP2R2A, TGM2, SEC24C, CNOT12, PODXL, USP45, RC3H2, PTPRZ1, PLAGL2, SMIM24, GSR, RAB41, ZNF263, SRMS, PCSK4, OSER1,
OR2S2, ZNF804B, EID2, ALS2CL, NAA30, C8orf74, TBX1, BBS12, GRIN2C, FSIP2, UCK1, REX1BD, ARLN, ZNF438, SYN1, SPATA31A1, TPK1, ABI3BP, MYCT1, SLC25A51, PRR12, NR2E1, CYB5B, RNF151, RBPJL,
ASB18, ATP11A, XRCC4, MAP3K7, KIF1B, TLCD5, CLPSL1, RBM20, MARCKSL1, PLSCR2, SENP1, EPB42, KLHDC1, R3HDM1, DNASE1L3, FBXO11, MYBPC1, ADHFE1, RAB27A, PTPRE, ITM2B, COX10, REXO5, APOBEC3H, GDPD3,
ZBTB7B, CFL2, HPN, PICALM, NCOA1, STAG2, MYO1G, CRACD, SRXN1, NOA1, GRM7, CHRNA10, TMPPE, VMO1, PTEN, S100A14, MIMS1, COX11, APP, PRKAG1, SPTBN4, CCDC17, TBC1D10C, ANTXR2, ORMDL2,
CDS2, IMMT, ZNF182, HCAR1, SV2C, ARAP3, CANT1, RAX, CLEC1B, NIPBL, KCNA3, OR51L1, H2BC3, ZNF569, IFT70A

Link: https://depmap.org/portal/cell_line/ACH-000076
